dopaminergic synapse
Drosophila melanogaster, Gene Ontology annotations

A synapse that uses dopamine as a neurotransmitter.

Identifier: GO:0098691
Parent terms: is a synapse
Aspect: cellular component
Evidence codes: IDA direct assay; IMP mutant phenotype

Genes annotated directly (1):
- Vps35 (Vacuolar protein sorting 35): is active in, IDA PMID:28482024; IMP PMID:28482024
